Organism: Homo sapiens
Source: GenCC gene-disease validity submissions

Genes (1):
- STXBP2 (syntaxin binding protein 2): definitive (autosomal recessive, Ambry Genetics); limited (autosomal dominant, Ambry Genetics); definitive (autosomal recessive, ClinGen) PMID:19804848 PMID:19884660; strong (autosomal recessive, Labcorp Genetics (formerly Invitae)) PMID:19804848 PMID:19884660; 1 more

Disease: familial hemophagocytic lymphohistiocytosis 5
Identifier: MONDO:0013135
